S-adenosylmethionine metabolic process
Dictyostelium discoideum, Gene Ontology annotations

The chemical reactions and pathways involving S-adenosylmethionine, S-(5'-adenosyl)-L-methionine, an important intermediate in one-carbon metabolism.

Identifier: GO:0046500
Synonyms: S-adenosyl methionine metabolic process; S-adenosyl methionine metabolism; S-adenosylmethionine metabolism; SAM metabolic process
Parent terms: is a sulfur compound metabolic process
Child terms with annotated genes: S-adenosylmethionine biosynthetic process (2); L-methionine cycle (5)
Aspect: biological process
Evidence codes: IEA electronic annotation

Genes annotated directly: involved in, IEA (5):
DDB_G0268718, DDB_G0273027, DDB_G0274073, DDB_G0278479, DDB_G0288673

Further genes annotated to more specific terms (7):
- adi1 (ARD/ARD' family protein)
- DDB_G0268036 (2,3-diketo-5-methylthio-1-phosphopentane enolase)
- DDB_G0280135 (methionine adenosyltransferase regulatory beta subunit)
- DDB_G0283309 (translation initiation factor eIF-2B alpha subunit)
- DDB_G0284915 (class II aldolase/adducin, N-terminal domain-containing protein)
- metK (S-adenosylmethionine synthetase)
- sahA (AdoHyc hydrolase)
